Organism: Candida albicans SC5314
Source: Gene Ontology annotations
Aspect: cellular component
Evidence codes: IBA biological aspect of ancestor; IEA electronic annotation

Genes annotated directly (1):
- RPG1A: part of, IEA; IBA

Genes annotated directly: part of, IEA (5):
TIF35, TIF34, NIP1, CAALFM_C502660CA, PRT1

GO term: eukaryotic translation initiation factor 3 complex, eIF3e
An eukaryotic translation initiation factor 3 complex that contains the PCI-domain protein eIF3e.
Identifier: GO:0071540
Synonyms: eIF3e-containing eukaryotic translation initiation factor 3 complex
Parent terms: is a eukaryotic translation initiation factor 3 complex
